Gene set: alopecia
Species: Homo sapiens
Database: Harmonizome dataset GeneRIF Biological Term Annotations
Description: A hypotrichosis that is characterized by a loss of hair from the head or body. (Human Disease Ontology, DOID_987)
Set type: biological term
Association: gene-biological term associations from literature-supported statements describing functions of genes
Measurement: association by literature curation

Genes (71):
AFG2A, AIRE, AR, CCL2, CD34, CD40, CLEC16A, CTLA4, CTNNB1, CXCL1, CXCL10, CXCL12, CXCL9, DCAF17, EDA2R, FAS, FASLG, FCGR1A, FCGR1BP, FCRL3, FLG, FOXN1, FOXP3, GNLY, HDAC9,
HLA-A, HLA-B, HLA-C, HLA-DQA1, HLA-DQB1, HLA-DRB1, HR, HSPA1B, ICAM1, ICOSLG, IFNG, IGF1, IL13, IL16, IL18, IL1B, IL1RN, IL2, IL2RA, IL36RN, IL6, KLRK1, KRT15, LTA, MBTPS2,
MC2R, MICA, MTHFR, NOS3, NOTCH4, NR3C2, PDPN, POMC, PPARG, PSIP1, PTGDS, PTPN22, RBM28, RIN2, TNF, TNFSF13, TNFSF13B, TP63, TRAF1, VDR, WNT10A
